Organism: Drosophila melanogaster
Source: Gene Ontology annotations
Aspect: biological process
Evidence codes: IMP mutant phenotype

Genes annotated directly (1):
- S6kII (Ribosomal protein S6 kinase II): involved in, IMP PMID:16763554

GO term: negative regulation of pigment cell differentiation
Any process that stops, prevents, or reduces the frequency, rate or extent of pigment cell differentiation.
Identifier: GO:0050941
Synonyms: down regulation of pigment cell differentiation; down-regulation of pigment cell differentiation; downregulation of pigment cell differentiation
Parent terms: is a negative regulation of cell differentiation; is a negative regulation of developmental pigmentation; is a regulation of pigment cell differentiation
Regulates: negatively regulates pigment cell differentiation
